Joubert syndrome 13
Homo sapiens, GenCC gene-disease validity submissions

Identifier: MONDO:0013608

Genes (1):
- TCTN1 (tectonic family member 1): strong (autosomal recessive, Labcorp Genetics (formerly Invitae)) PMID:249558 PMID:21725307; strong (autosomal recessive, PanelApp Australia) PMID:21725307 PMID:26477546; strong (autosomal recessive, G2P)
